Organism: Danio rerio
Source: ZFIN single-gene phenotypes, by affected structure or process
Aspect: biological process

Genes whose perturbation gives this phenotype (1):
- cacnb2a (calcium voltage-gated channel auxiliary subunit beta 2a): (decreased process quality) f2Tg + MO1-cacnb2a ZDB-PUB-120127-3

Further genes annotated to more specific terms (4):
cemip2, meis2b, pdgfra, snai1b

Phenotype: cell adhesion involved in heart morphogenesis
The attachment of a cell, either to another cell or to an underlying substrate such as the extracellular matrix, via cell adhesion molecules that contributes to the shaping of the heart.
Identifier: GO:0061343
Parent terms: is a cell adhesion; part of heart morphogenesis
Child terms with annotated genes: cardioblast cell midline fusion (4)
